Organism: Caenorhabditis elegans
Source: Gene Ontology annotations
Aspect: biological process
Evidence codes: IBA biological aspect of ancestor; IDA direct assay; IEA electronic annotation; IMP mutant phenotype

Genes annotated directly (12):
- acr-2 (Acetylcholine receptor subunit beta-type acr-2): involved in, IDA PMID:34323215
- eif-3.G: involved in, IDA PMID:34323215
- F44A2.5 (MIF4G domain-containing protein): involved in, IEA
- fib-1 (rRNA 2'-O-methyltransferase fibrillarin): involved in, IMP PMID:18804378
- ife-2: involved in, IMP PMID:17277769; IMP PMID:18804378
- let-363 (Target of rapamycin homolog): involved in, IMP PMID:18804378; IEA
- mxt-1: involved in, IEA; IBA
- nsun-1 (26S rRNA (cytosine-C(5))-methyltransferase nsun-1): involved in, IMP PMID:33289480
- pha-4 (Defective pharyngeal development protein 4): involved in, IMP PMID:18804378
- ruvb-1 (RuvB-like 1): involved in, IMP PMID:18804378
- unc-62 (Homeobox protein unc-62): involved in, IMP PMID:19643105
- ZK1236.1: involved in, IBA; IEA

Genes annotated directly: involved in, IBA (5):
larp-1, larp-5, rpl-5, smg-4, ssb-1

Further genes annotated to more specific terms (9):
- daz-1 (DAZ protein 1)
- egc-2 (CCHC-type domain-containing protein)
- jmjd-4 (Jumonji domain-containing protein 4)
- K08D12.3 (CCHC-type domain-containing protein)
- metl-5 (rRNA N(6)-adenosine-methyltransferase metl-5)
- nck-1 (NCK (Non-Catalytic region of tyrosine Kinase) adaptor protein family)
- taco-1 (Transcriptional regulatory protein)
- Y43B11AR.3 (TruB_N domain-containing protein)
- ZK1010.2 (DUF155 domain-containing protein)

GO term: positive regulation of translation
Any process that activates or increases the frequency, rate or extent of the chemical reactions and pathways resulting in the formation of proteins by the translation of mRNA or circRNA.
Identifier: GO:0045727
Synonyms: positive regulation of protein anabolism; positive regulation of protein biosynthesis; positive regulation of protein biosynthetic process; positive regulation of protein formation; positive regulation of protein synthesis; up regulation of protein biosynthetic process
Parent terms: is a regulation of translation; is a positive regulation of gene expression; is a positive regulation of protein metabolic process
Regulates: positively regulates translation
Child terms with annotated genes: positive regulation of translation in response to stress (2); positive regulation of translational termination (1); positive regulation of translational initiation (1); positive regulation of mitochondrial translation (3); positive regulation of cytoplasmic translation (2)
